Organism: Mus musculus
Source: miEAA, miRTarBase mature

microRNAs (9):
mmu-miR-298-5p, mmu-miR-1929-5p, mmu-miR-709, mmu-miR-3089-5p, mmu-miR-344c-3p, mmu-miR-1197-3p, mmu-miR-1936, mmu-miR-344-3p, mmu-miR-1195

microRNA set: Hmgb2
